# Methane monooxygenase complex

Organism: Homo sapiens
Source: Enrichr library Jensen COMPARTMENTS
Set type: proteins located in a subcellular compartment
Resource: http://compartments.jensenlab.org/

Genes (27):
PNMA2, MYOD1, GLRA1, CMBL, TNFRSF11A, HSPD1, CD1C, CD1B, REG1B, SPAG17, MT-CYB, TECR, LAPTM4A, MX1, GSTM1, DLG4, ADH5, PRTN3, PATZ1, SCD, PPY, CRYZ, CA5A, XPO1, CD1A,
NT5M, CDK2
